Set: porin activity
Species: Homo sapiens
Database: Harmonizome dataset GO Molecular Function Annotations 2015
Description: Catalysis of the transfer of substances, sized less than 1000 Da, from one side of the membrane to the other. The transmembrane portions of porins consist exclusively of beta-strands which form a beta-barrel. They are found in the outer membranes of Gram-negative bacteria, mitochondria, plastids and possibly acid-fast Gram-positive bacteria. (Gene Ontology, GO_0015288)
Link: http://amigo.geneontology.org/amigo/term/GO:0015288
Set type: molecular function

Genes (7):
VDAC1, TOMM40L, TOMM40, VDAC2, AQP4, VDAC3, AQP9
